GO term: meiotic spindle assembly checkpoint signaling
Species: Candidozyma auris
Database: Gene Ontology annotations
Description: A signal transduction process that contributes to a meiotic spindle assembly checkpoint, that delays the metaphase/anaphase transition of a meiotic cell cycle until the spindle is correctly assembled and chromosomes are attached to the spindle.
Identifier: GO:0033316
Synonyms: meiotic spindle assembly checkpoint; signal transduction involved in meiotic spindle assembly checkpoint
Parent terms: is a meiotic spindle checkpoint signaling; is a spindle assembly checkpoint signaling
Child terms with annotated genes: meiosis I spindle assembly checkpoint signaling (1)
Aspect: biological process
Evidence codes: IEA electronic annotation

Genes annotated directly (2):
- B9J08_001348: acts upstream of or within, IEA
- B9J08_005136: acts upstream of or within, IEA
